Organism: Canis lupus familiaris
Source: Gene Ontology annotations
Aspect: cellular component
Evidence codes: IBA biological aspect of ancestor; IEA electronic annotation

Genes annotated directly (2):
- RRM1: part of, IBA; IEA
- RRM2: part of, IEA

GO term: ribonucleoside-diphosphate reductase complex
An enzyme complex composed of 2-4 or more subunits, which usually contains nonheme iron and requires ATP for catalysis. Catalyzes the formation of 2'-deoxyribonucleoside diphosphate from ribonucleoside diphosphate, using either thioredoxin disulfide or glutaredoxin disulfide as an acceptor.
Identifier: GO:0005971
Synonyms: ribonucleotide reductase complex; RNR complex
Parent terms: is a oxidoreductase complex; part of cytosol
